Organism: Homo sapiens
Source: Enrichr
Each entry lists subunits of a protein complex or assembly.

## HGF-Met complex (human)
Genes: HGF, MET

## HIF1A-OS9-EGLN1 complex (human)
Genes: EGLN1, OS9, HIF1A

## HIF1A-OS9-EGLN3 complex (human)
Genes: EGLN3, OS9, HIF1A

## HMGB1-HMGB2-HSC70-ERP60-GAPDH complex (human)
Genes: PDIA3, HSPA8, HMGB2, HMGB1P10, GAPDHP61

## HNF4A-SUB1 complex (human)
Genes: HNF4A, SUB1

## HSF1-HSF2 complex (human)
Genes: HSF1, HSF2

## HSP70-BAG5-PARK2 complex (human)
Genes: PRKN, BAG5, HSPA4, HSPA1B

## HSP90-CDC37-LRRK2 complex (human)
Genes: HSP90AB1, CDC37, LRRK2

## HSP90-CIP1-FKBPL complex (human)
Genes: HSP90AA1, FKBPL, CDKN1A

## HSP90-FKBP38-CAM-Ca(2+) complex (human)
Genes: HSP90AA1, HSP90AB1, FKBP8, CALM1

## HTR1A homodimer complex (human)
Genes: HTR1A

## HTR1A-EDG1 complex (human)
Genes: S1PR1, HTR1A

## HTR1A-EDG3 complex (human)
Genes: S1PR3, HTR1A

## HTR1A-GPR26 complex (human)
Genes: GPR26, HTR1A

## HTR1A-HTR1B complex (human)
Genes: HTR1B, HTR1A

## HTR1A-HTR1D complex (human)
Genes: HTR1D, HTR1A

## HTR1B homodimer complex (human)
Genes: HTR1B

## HTR1D  homodimer complex (human)
Genes: HTR1D

## HTR1D-HTR1B complex (human)
Genes: HTR1D, HTR1B

## HUIC complex (human)
Genes: BRCA1, BARD1

## Heterodimer complex (CDK9, IL6ST) (human)
Genes: CDK9, IL6ST

## Hip1R-cortactin complex (human)
Genes: CTTN, HIP1R

## Homodimeric complex LTBR (human)
Genes: LTBR

## Homotetrameric complex NIAP (human)
Genes: NAIP

## HuCHRAC complex (human)
Genes: CHRAC1, POLE3, BAZ1A, SMARCA5

## I(kappa)B(alpha)-NF(kappa)Bp50-NF(kappa)Bp65 complex (human)
Genes: RELA, NFKBIA, NFKB1

## I-kappa-B kinase (IKK) complex (human)
Genes: IKBKB, CHUK, IKBKG

## IFNB1-IFNAR1-IFNAR2- complex (human)
Genes: IFNB1, IFNAR1, IFNAR2

## IFP35-NMI complex (human)
Genes: IFI35, NMI

## IGF1-IGFBP3-ALS complex (human)
Genes: IGFALS, IGFBP3, IGF1

## IKB(alpha)-RELA-cREL complex (human)
Genes: RELA, NFKBIA, REL

## IKB(beta)-RELA-cREL complex (human)
Genes: NFKBIB, RELA, REL

## IKB(epsilon)-RELA-cREL complex (human)
Genes: RELA, REL, NFKBIE

## IKBKB-CDC37-KIAA1967-HSP90AB1-HSP90AA1 complex (human)
Genes: IKBKB, HSP90AA1, CCAR2, HSP90AB1, CDC37

## IKBKG homotrimer complex (human)
Genes: IKBKG

## IKBKG-CHUK complex (human)
Genes: CHUK, IKBKG

## IKBKG-IKBKB  complex (human)
Genes: IKBKB, IKBKG

## IKK-alpha--ER-alpha-AIB1 complex (human)
Genes: NCOA3, CHUK, ESR1

## IL-12 subunit p40 homodimer complex (human)
Genes: IL12B

## ILF3-XPO5 complex (human)
Genes: XPO5, ILF3


Collection: CORUM
